Organism: Mus musculus
Source: Enrichr library ESCAPE
Set type: gene sets from embryonic stem cell studies: binding targets, perturbation responses, interactions and screen hits
Resource: http://www.maayanlab.net/ESCAPE/

Genes (578):
1110006O24Rik, 3110009E18Rik, 40243, 40422, 40423, 40424, 40430, 4930550C14Rik, 4933430I17Rik, 6030445D17Rik, 6820408C15Rik, A130014H13Rik, Abcg2, Abhd14a, Abhd8, Abr, Adam15, Adamts1, Adh5, Adh7, Adissp, Aff4, Agpat1, Ahdc1, Ahsa1,
AI413782, Aimp1, Aire, Ajuba, Akap19, Alad, Alkbh2, Alkbh5, Amotl2, Anp32a, Apoc1, Apom, Arhgap8, Arl4c, Arnt, Arpc2, Arv1, Bnc1, Asxl1, Atg10, Atg14, Atp5pf, AW822216, B3GNT1, Bag6,
Bak1, BC016201, BC031781, BC037393, BC042698, BC051244, Bcat2, Bccip, Bcl11b, Bclaf1, Bdnf, Best1, Bivm, Blvra, Bmerb1, Bmf, Bnip1, Brd2, Brms1, C1ql3, C79267, Cabp7, Cacna1e, Cacna1g, Cacna1h,
Cacnb3, Camk2n1, Capns1, Castor2, Cavin3, Cbx1, Cbx3, Cbx6, Cbx7, Cbx8, Ccdc126, Ccdc71, Ccdc9b, Cchcr1, Ccnd1, Ccnd2, Ccne1, Ccr6, Cd38, Cdc42ep4, Cdh7, Cdk5r2, Cdk5rap1, Cdk6, Cdkl3,
Cdkn2a, Celsr1, Cemip2, Cep95, Cfl1, Cgas, Chd9, Chn1, Chrd, Chtf8, Cited2, Cldn4, Cldn6, Cmklr2, Cnmd, Cops3, Cpsf4l, Creb3, Cripto, Csde1, Csrnp1, Cst3, Ctsd, Cyb5r1, Cyp4x1,
Cyyr1, D930048N14Rik, Dag1, Dbi, Dbil5, Dcaf10, Dcaf8, Ddx5, Ddx50, Def8, Dennd1b, Dhx9, Dido1, Dap3, Dll1, Dnaja1, Dnajb12, Dnmt3a, Dnmt3l, Dpyd, Dst, Dtl, Dtx3l, Dyrk3, Dzip1l,
Ecel1, Ect2, Eef1a2, Emb, Enah, Ephb4, Ess2, Evx1, Ewsr1, Faf2, Fam13c, Fam53c, Fam72a, Fbxo15, Fbxo16, Fkbp10, Flii, Fmn1, Folr1, Foxb1, Foxd3, Foxf1, Foxh1, Foxl2, Fscn1,
Fut9, Fzd2, Fzd3, Fzd5, Fzd8, G2e3, Gabpa, Gadd45g, Gap43, Gapdh, Gbx2, Gemin4, Gid8, Gimap9, Glul, Gm5089, Gm867, Gpa33, Gprc5c, Gpx1, Grhl3, Gripap1, Gsk3b, Gtf2i, H2bc15,
H4c12, Haglr, Hcfc1r1, Hdac2, Hdgf, Hdlbp, Hes5, Hic2, Hmg20a, Hmga1, Hmga2, Hmgn5, Hnrnpa2b1, Hnrnph1, Hnrnpk, Hnrnpl, Hnrnpll, Hopx, Hoxb1, Hoxb13, Hoxb4, Hoxc12, Hrk, Hspa12b, Hspa4,
Htr1b, Hunk, Hyal1, Hyal2, Ifitm7, Igdcc4, Igf2bp1, Igsf3, Igsf8, Igsf9, Inava, Inppl1, Ints7, Irf1, Irgq, Irx3, Isl1, Itga3, Itga5, Itgav, Itm2c, Jade2, Kat6b, Kcnc2, Kcnk13,
Kcnk9, Kcnq2, Kdm2b, Kdm3a, Kdm5b, Kifc3, Klf16, Klf9, Klhdc8b, Lamb1, Lamtor1, Lbr, Ldb1, Ldhb, Lef1, Lefty2, Lgals12, Lhx1, Lhx9, Lig3, Lin28a, Lmbrd2, Lmntd2, LOC14433, LOC380687,
LOC433801, LOC622408, Lrch4, Lrig3, Lrp5, Lrrc2, Lrrc46, Lrrn2, Ltap1, Maneal, Map3k1, Map3k12, Map7d1, Mapk11, Mapk1ip1, Matr3, Mbd2, Mcts1, Mdm4, Mecr, Mef2d, Meis1, Mepce, Mest, MGC117846,
Mical1, Mief2, Mllt1, Mllt10, Mllt6, Mmp11, Mmp9, Mnx1, Mog, Mogat2, Morf4l1, Mpzl1, Mrpl10, Mrpl34, Ms4a4d, Msrb2, Msx1, Mt3, Mtch1, Mto1, Mturn, Mus81, Mybl2, Mycn, Myh10,
Nanog, Nanos3, Nck2, Ndor1, Ndufaf5, Nf1, Nfia, Nfyc, Nipsnap1, Nkx2-3, Npcd, Nr2f2, Nr3c1, Nrarp, Nrbf2, Ntf3, Nup50, Nxph3, Olig2, Orai3, OTTMUSG00000010673, Otx2, P3h4, Pank4, Parp9,
Pax5, Pcbp4, Pcdh1, Pcdhgc4, Pcdhgc5, Pdgfa, Peak1, Pfdn1, Pfkm, Phyh, Pkm, Pla2g10, Plaat5, Platr26, Plekha4, Plk3, Pnpla6, Poglut2, Pou5f1, Ppm1j, Ppp1r15a, Ppp1r15b, Ppp1r16a, Ppp3cc, Prkce,
Prkg1, Prmt1, Prmt8, Psmb3, Ptch1, Pth2r, Ptk7, Ptma, Ptpn12, Ptpru, Ptrh2, Rab35, Rad23b, Raet1a, Ralgps2, Rara, Rarg, Rassf7, Rbmxl1, Reno1, Rfx4, Rhbdd3, Rhbdl3, Rhob, Rhoc,
Rhof, Ric8b, Rimbp3, Rmi1, Rnd2, Zfp36, Rnf38, Snurf, Rnf5, Rnh1, Ro60, Rpl18a, Rprd1b, Rptor, Rrp1, Rsl1d1, Rtn3, Rundc3a, Runx1, S100pbp, S1pr2, Scamp5, Scrt1, Sdc4, Sema6a,
Serbp1, Sertad3, Set, Setd5, Sfrp1, Sh3bp1, Sh3bp4, Shcbp1l, Shoc2, Six2, Skida1, Skil, Skp2, Slc10a7, Slc17a7, Slc20a1, Slc25a10, Slc25a12, Slc25a3, Slc25a36, Slc25a4, Slc2a4, Slc37a2, Slc38a4, Slc39a4,
Slc3a2, Slc5a5, Slc6a7, Slc7a9, Slco4c1, Smad7, Snrpn, Snx30, Soat2, Socs2, Socs3, Sox12, Sox2, Spaca6, Spata31d1a, Spmip8, Spred2, Sprn, Spry2, Src, Srrm2, Srrm4, Srsf1, Ssbp3, Sspo,
St13, Stat1, Stat3, Stc2, Styxl2, Sulf2, Susd4, Taf10, Tafa3, Tagln2, Tamalin, Tarbp2, Tbck, Tbkbp1, Tbl1x, Tbl1xr1, Tbx3, Tbx6, Tcea3, Tcf19, Tcl1, Tfap2a, Tfe3, Tfrc, Tgif1,
Tha1, Themis, Thoc6, Tle3, Tmem147, Tmem203, Tmem253, Tmem26, Tmem40, Tmem54, Tmem9, Tnfrsf12a, Tpp1, Tprn, Trappc13, Trappc3, Trib3, Trim23, Trim25, Trim28, Trim32, Trim8, Tspan4, Tubb5, Uba2,
Ubap2l, Ubb, Ube2b, Ube2g1, Ube2i, Ube2l3, Ubl4a, Ubqln1, Uchl1, Uchl5, Ulk1, Ung, Upp1, Usp22, Usp44, Usp9x, Vat1, Vgf, Vmp1, Wdr6, Wdr75, Wfikkn2, Wnt5a, Wnt9a, Wsb2,
Xpnpep3, Yap1, Yars1, Ypel3, Zbtb7b, Zc3hav1, Zcwpw1, Zfat, Zfp13, Zfp24, Zfp3, Zfp36l1, Zfp467, Zfp469, Zfp503, Zfp513, Zfp532, Zfp553, Zfp608, Zfp704, Zfpm2, Zic2, Zic5, Zkscan14, Zkscan5,
Zmynd19, Zmynd8, Zscan10

Set: CHiP ZFP281-18358816
Study: PMID:18358816
